# intermediate filament

Organism: Xenopus laevis
Source: Gene Ontology annotations
Aspect: cellular component
Evidence codes: IDA direct assay; IEA electronic annotation; ISS sequence or structural similarity

A cytoskeletal structure that forms a distinct elongated structure, characteristically 10 nm in diameter, that occurs in the cytoplasm of eukaryotic cells. Intermediate filaments form a fibrous system, composed of chemically heterogeneous subunits and involved in mechanically integrating the various components of the cytoplasmic space. Intermediate filaments may be divided into five chemically distinct classes: Type I, acidic keratins; Type II, basic keratins; Type III, including desmin, vimentin and others; Type IV, neurofilaments and related filaments; and Type V, lamins.

Genes annotated directly (2):
- neff1.L (neuronal intermediate filament family member 1 L homeolog): located in, IDA PMID:1494944; IEA
- rtn2.L (reticulon 2 L homeolog): located in, ISS

Genes annotated directly: located in, IEA (15):
des.S, vim.L, nefl.L, des.L, synm.L, vim.S, ina.S, prph.S, nefm.L, neff1.S, des.2.S, prph.L, nefm.S, ina.L, nefl.S

Further genes annotated to more specific terms (27):
csnk1a1.L, krt59.L, krt61.L, krt61.S, krt62.L, krt62.S, krt7.L, krt7.S, krt78.2.L, krt78.3.L, krt78.3.S, krt78.4.L, krt78.4.S, krt78.5.L, krt78.6.L, krt78.6.S, krt78.7.L, krt78.7.S, krt78.8.L, krt78.9.L, krt78.9.S, krt78.L, krt8.2.L, krt8.2.S, krt8.L,
krt8.S, krt80.L

Identifier: GO:0005882
Parent terms: is a polymeric cytoskeletal fiber; part of intermediate filament cytoskeleton
Child terms with annotated genes: keratin filament (27)
